Hyperhomocysteinemia
Homo sapiens, Harmonizome dataset DISEASES Text-mining Gene-Disease Association Evidence Scores 2025

An amino acid metabolic disorder that involves an abnormally large level of homocysteine in the blood. (Human Disease Ontology, DOID_9279)

Set type: disease
Association: gene-disease associations from automated text-mining of biomedical literature
Measurement: association by text-mining

Genes (543):
MTHFR CBS MTR BHMT MTRR CTH F2 SERPINC1 MMACHC APOE AHCY NOS3 CRP DDAH2 DDAH1 SERPINE1 TCN2 MPST IL6 ALB MTHFD1 INS IL1B F3 PLG
PON1 AGT GPX3 LMBRD1 TNF MMADHC GPX7 APOB APOA1 PLAT GPX8 GPX5 GNMT GPX6 GPX2 VCAM1 CCL2 MMP9 EDN1 THBD MARS1 VWF DNMT1 ICAM1 ACE
MARS2 TCN1 APP DHFR COMT REN NOX4 SHMT1 F5 AKT1 HSPA5 CASP1 MAT1A PPARG DHFR2 CD320 HMOX1 TXN PEMT SIRT1 CASP3 SELE SLC19A1 BHMT2 XDH
BLMH TGFB1 LPA NNMT SELP CYBB APOH IL18 LDLR ATF6 ELN CXCL8 PSEN1 MMP2 LEP MMUT HMGCR F7 NLRP3 CYBA TIMP1 BACE1 SLC46A1 CYCS TIMP4
CHDH TYMS DNMT3B IL10 GPT BDNF ADIPOQ PPARA SREBF1 NFE2L2 TLR4 LRTOMT OLR1 IL1A SREBF2 ERN1 CST3 ACTB NCF1 DNMT3A F8 ABCA1 NFKB1 SQOR BCL2
SCARB1 GAPDH DDIT3 DYRK1A MMAA GSR CUBN IFNG EPO JUN PXDN PIK3CD PIK3CB NOS1 MTOR PPARGC1A PXDNL PIK3CG PTH CD36 ALAS1 KNG1 HIF1A XBP1 LCMT1
AGTR1 AHCYL2 SCARB2 PIK3CA MAPT IGF1 ABCD4 FOLR1 OXA1L BGLAP DUOX1 CALML4 CALML6 CALML5 CALML3 SMPD1 SHMT2 MAPK3 NOX1 CALM3 BPHL CDK5 DNAH8 PTGS2 FHDC1
BAX KEAP1 TXNIP GRIN1 LOX IL17A GSK3B TFPI NPHS2 TP53 NCF2 DUOX2 OCLN MPO ACHE CDH5 NPHS1 MMAB DAO HP AMN CD4 CLDN5 CBL MTHFS
TTR GRIN2A STAT3 SNCA GJA5 JAK2 CYP2E1 ATP4A CPB2 ATP12A HMGB1 NPPB ANXA2 GAMT EIF2AK3 CASP9 TST FN1 MAT2A CDO1 RETN CBLIF ERO1A HDAC9 LPL
ADAMTS13 H3C13 CKB CKM RETNLB H3-5 CKMT2 H3-4 H3C12 FOLR2 CKMT1B PRKACG PRKACA F9 H3-3B ATF4 NOS2 SIRT3 GRIN2B MAP3K5 PRKACB BCHE SOD2 CAPN1 CREB1
HSP90B1 PECAM1 SOD1 TNFRSF11B TIMP2 NOX5 GJA1 KDR NGF CD40LG INSR TJP1 GCG GSDMD F11 CAV1 PIK3C3 PKM PGF MYH14 ETHE1 UCP2 MSRB2 PPP2CA AGER
FBN1 IRS1 SLC2A4 IL4 AHCYL1 CD40 PPME1 MAOB NOTCH3 ARG1 ABCG1 GCLC SPP1 DLG4 TLR2 MGP FOLR3 HAMP IL2 CLU ITGB3 FOXO1 NPPA BECN1 EIF2AK2
APOC3 MFN2 EPHX2 SOD3 FGF2 NFKBIA PHLDA1 PDE5A KLF2 CTNNB1 PF4 SP1 KL SERPIND1 TET2 GCH1 MT1E PLA2G7 PCSK9 TNFSF11 FOLH1 PRKN CETP CCL5 TXN2
ENHO ESR1 HDAC1 XPR1 PSEN2 LCAT CP FGF21 MTHFD1L TET1 GPX4 PON2 APOA4 CAPN2 FGF23 FLT1 MB TIMP3 GHRL CCN2 EIF2S1 ARG2 AHR CCNA1 ANXA5
IDE NAMPT NQO1 GPT2 PINK1 S100B SUOX TFAM GLRX HDAC2 NSUN2 MMP3 DNAJC10 DNM1L NR1H4 SMPDL3B IGF2 CD8A CSN3 PINX1 KDM6B MECP2 KLF4 PROCR SLC1A1
CASP8 ADD1 GCLM RHOA SLC25A32 ITGA2B LCN2 FOXP3 NEFL GRM5 CARS2 PRL CCNA2 PDXK SAA1 FOXO3 HMOX2 MAT2B SAA2 C1orf167 SERPINF2 SLC2A1 CAST CCR2 SLC7A11
GGH NFE2 CYP2J2 MAOA PRDX2 ALDH7A1 AIF1 ACOX1 PPIG PON3 MMEL1 PRDX1 EGF RUNX2 B2M LRP2 GC PLLP MBP ALDH2 ITGAM TNNI3 CSAD MAPK8 NCF4
PARK7 ST20-MTHFS PAH FGA AIM2 AKR1B1 SERPINF1 ADAM10 PTEN MYOCD TXNRD1 PPBP FOS IZUMO1R GFAP SYN1 TNFRSF1A GJA4 DPP4 SPTLC3 SRC GATM PRTN3 NRF1 TRDMT1
ADH5 CTSS SCD FTO SERPINA1 ATIC EDNRB LIPC PPARD CARS1 FIS1 PROC TH PARP1 AHSG IL13 NOX3 ATG7 CYP7A1 HDAC3 CYP27A1 AGXT2 ATP5F1A EHMT2 APOA2
ATF3 TFEB SMAD3 GSTM1 CDKN2A FGF9 NR1D1 ACE2 FGF20 LEPR MMP14 HTR2A MTTP CHAT PTPN1 TAGLN FGF18 SLC1A2 GLOD4 FGF16 RNF213 FGF3 FGF22 FGF5 BMP2
AVP FGF6 CYP2C9 SLC25A26 FGF8 FGF4 LGALS3 FGF10 VAV2 SOAT2 COL4A1 ITPR1 ADORA2A CFB NLRP1 POMC SMAD2 COX4I1 ENG ASAH1 EZH2 DNTT CD68 FGF17 KYAT1
FASN HSPA4 CSF2 MYD88 MMP1 FGB SRF MCEE APOA5 CX3CR1 AS3MT F2R TKT H2AC20 TKTL2 NTRK2 H2AC18 IFNA1
